Transcription factor: NFE2L1 (NFE2 like bZIP transcription factor 1)
Species: Homo sapiens
Database: ChEA3 tissue library, fibroblast
Content: genes co-expressed with the factor in samples of this tissue

Co-expressed genes (300):
GPR107, CDC42BPB, LAMP1, CLSTN1, KIRREL1, NDST1, FKBP10, APP, PLXNA1, BLTP2, ATXN7L3, MINK1, CEP170B, GANAB, GALNT2, PLXNB2, AP2A1, WDTC1, ABL1, ATRN, ARHGEF2, DLST, CNOT12, RRBP1, RAPGEF1,
NOMO1, ABCA2, IGF2R, SLC38A10, INPPL1, MEGF8, GNB1, MAPKAPK2, DAG1, MGAT4B, WIZ, EXOC7, POFUT2, ZBTB7B, SELENON, ZC3H7B, SEC61A1, SKI, ATP8B2, LRP1, MRC2, ZFAND3, TRAF7, TMEM63B, MAST2,
LAMB2, NUCB1, TIMP2, HNRNPUL2-BSCL2, MMP14, RAB11FIP3, P4HB, PIEZO1, GNAI2, TFE3, CIC, DNAJB2, CD99L2, RGP1, ZDHHC5, SUPT6H, EHBP1L1, FURIN, PPP6R1, HSPG2, AP2A2, LRP10, CTSZ, CHPF2, CLPTM1,
PEA15, ISY1-RAB43, PACS1, SEC16A, ARHGEF11, ERGIC1, MLLT1, TBC1D9B, PRKCSH, INTS1, ANKRD52, RAB11FIP5, SLC39A7, PLEKHM2, ADCY6, MOGS, BCL9L, HIRA, ZMIZ2, PPP1R18, ERF, PPP1R12C, DLG4, PPP1R9B, MPRIP,
MAN2B1, PEX5, LASP1, MAP4, PRKACA, GNA11, CTIF, YAP1, PLXND1, NOMO2, ANXA6, GRINA, ORMDL3, ANAPC2, GLYR1, TTYH3, STIM1, SLC4A2, BCL2L2, TLN1, SCAF1, TXNDC5, NIBAN2, ABR, UPF1,
CHPF, ATN1, UBE2Z, CD151, TNPO2, DVL3, MXRA7, TAOK2, MGRN1, ACIN1, SLC41A1, TMEM259, TSSK5P, BAG6, RETSAT, ZSWIM8, MAP7D1, USP20, EIF4G1, RAB35, TEKTIP1, ULK1, GNA12, FLNA, PKD1,
KDM2A, WDR82, TGOLN2, GNS, UBTF, ATP2A2, ZNF512B, RAB5C, RP11-1212A22.1, GBF1, LAMC1, CHTF8, CARM1, PRRC2A, YKT6, USF2, SND1, NCOR2, DCTN1, FAM168B, LLGL1, ARHGAP35, APH1A, MEF2D, ARHGAP23,
CD81, SLC12A4, SNX19, SMG5, CTNNA1, ATXN2L, MBTPS1, ATF6B, TNRC18, TMEM250, TMEM184B, SDF4, PTPA, ZBTB47, CLCN7, FOXO4, OCRL, ADD1, CHD3, AKT1, UNC119B, NLGN2, ACTN4, POLR2A, PIP5K1C,
SRC, PGAP6, MAN1B1, NACC1, DAB2IP, PNPLA6, GNB2, CMTR1, SLC9A1, VAV2, RAD23B, TRIM8, NELFB, FBRS, EXT2, TBC1D2B, AP2B1, SH3BP5L, SETD7, CNTNAP1, ESYT2, GPC1, RXRB, PLBD2, GSK3A,
CSNK1G2, FN1, MYO9B, LEMD2, INF2, COL5A1, SYMPK, PRR12, SAMD4B, C15orf62, FLII, TLE5, BAHD1, ZNF664, LENG8, MYH9, LTBP3, ZDHHC8, PTPRM, DENND5A, PBX2, DGCR2, TM9SF4, MAN2B2, UBE3C,
SUPT5H, NEURL4, PIP4K2B, HDAC7, GTPBP2, PCNX3, NSMF, USP35, LDB1, ARHGEF25, U2AF2, MYO1C, ADAM15, EVC, PIK3R2, SLC44A2, NAGLU, ECE1, ZBTB22, TMEM94, MAFG, UBA1, SENP3, LRP5, ITGAV,
MARVELD1, RP11-958N24.1, DGKZ, CCAR2, COL16A1, CYTH3, DBN1, SCRIB, RAB5B, TSPAN17, SMPD1, DYNLL2, SH3GLB2, SREBF2, LZTS2, TESK1, SYDE1, ZER1, GRK2, NUMA1, EVI5L, TBKBP1, NOTCH2, POFUT1, SBNO2
